# Glucose-6-phosphate Dehydrogenase Deficiency

Organism: Mus musculus
Source: PathWhiz, Enrichment Map gene sets
Note: members projected from human orthologs

Genes (15):
Pgls, Dera, Fbp1, Pgm1, Gpi1, Aldoa, Prps1l1, Rbks, Pfkl, G6pdx, Taldo1, Rpe, Pgd, Rpia, Tkt

Identifier: PW000494
